pronephric duct
Danio rerio, ZFIN single-gene phenotypes, by affected structure or process

Duct of the embryonic kidney, present bilaterally ventral to the somites and leading to the cloacal chamber. Wingert et al. have suggested that the pronephric duct as described traditionally may consist of subregions which are analogous to portions of the tubule segment of mammalian and other fish nephrons.

Identifier: ZFA:0000150
Synonyms: pronephric ducts
Parent terms: is a anatomical entity; is a duct; part of pronephros
Child terms with annotated genes: pronephric duct opening (7); pronephric proximal convoluted tubule (49); pronephric proximal straight tubule (20); pronephric distal early tubule (15); posterior pronephric duct (7); pronephric distal late tubule (23)
Aspect: zebrafish anatomy

Genes whose perturbation gives this phenotype (175):
- ahi1: (cilium assembly decreased occurrence) ahi1<lri46/lri46> ZDB-PUB-170125-1; (lacks parts or has fewer parts of type ciliated epithelial cell cilium) zf106Tg + MO1-ahi1 ZDB-PUB-111013-17
- aldh1a2: (distal region increased length) aldh1a2<nz15/nz15> (TU) ZDB-PUB-110719-34; (proximal region decreased length) aldh1a2<nz15/nz15> (TU) ZDB-PUB-110719-34; (distal region increased length) aldh1a2<i26/+>; aldh1a2<nz15/+> (TU) ZDB-PUB-110719-34; 3 more
- alkbh3: (cilium morphology) AB + MO1-alkbh3 ZDB-PUB-220315-7; (cilium non-functional) AB + MO1-alkbh3 ZDB-PUB-220315-7; (dilated) AB + MO1-alkbh3 ZDB-PUB-220315-7
- anks3: (motile cilium decreased functionality) WT + MO2-anks3 ZDB-PUB-150212-1; (epithelial cilium movement involved in extracellular fluid movement decreased process quality) WT + MO2-anks3 ZDB-PUB-150212-1
- arhgef11 (Rho guanine nucleotide exchange factor 11): (distended) WT + MO1-arhgef11 ZDB-PUB-070212-15; (sodium:potassium-exchanging ATPase complex mislocalised) WT + MO1-arhgef11 ZDB-PUB-070212-15; (actin cytoskeleton disorganized) WT + MO1-arhgef11 ZDB-PUB-070212-15; 2 more
- arl13b: (cilium decreased amount) arl13b<hi459Tg/hi459Tg> ZDB-PUB-091120-47; (cilium decreased length) arl13b<hi459Tg/hi459Tg> ZDB-PUB-091120-47; (motile cilium decreased length) sq5713Tg + MO1-arl13b ZDB-PUB-141203-55; 3 more
- armc9: (cilium decreased amount) armc9<zh505/zh505> ZDB-PUB-200527-4; (cilium decreased amount) armc9<zh503/zh503> ZDB-PUB-200527-4; (cilium decreased amount) armc9<zh504/zh504> ZDB-PUB-200527-4; 5 more
- atg5 (ATG5 autophagy related 5 homolog (S. cerevisiae)): (cystic) WIK + MO4-atg5 ZDB-PUB-161224-10
- atp1b1a: (absent) atp1b1a<m14/m14> ZDB-PUB-160531-1
- atp6v0d1: (cilium decreased amount) WT + MO1-atp6v0d1 ZDB-PUB-110817-6
- bbs5: (dilated) zf106Tg + MO2-bbs5 ZDB-PUB-140513-494; (ciliated cell irregular density) zf106Tg + MO2-bbs5 ZDB-PUB-140513-494; (cystic) zf106Tg + MO2-bbs5 ZDB-PUB-140513-494
- bicc2: (cystic) WT + MO1-bicc2 ZDB-PUB-100427-12
- bmp2b: (aplastic) bmp2b<ta72a/ta72a> (TU) ZDB-PUB-970210-7
- bmp7a: (hypoplastic) bmp7a<ty68a/ty68a> ZDB-PUB-970210-7
- bnc2: (apoptotic process increased occurrence) AB/TL + MO1-bnc2 ZDB-PUB-190507-29; (increased width) li1Tg + MO1-bnc2 ZDB-PUB-190507-29; (dilated) li1Tg + MO1-bnc2 ZDB-PUB-190507-29; 2 more
- cacna1c: (cystic) AB + MO3-cacna1c ZDB-PUB-140614-6; (dilated) AB + MO3-cacna1c ZDB-PUB-140614-6
- camk2g1: (distal region obstructed) zf34Tg + MO1-camk2g1 ZDB-PUB-110719-12; (morphology) WIK/AB + MO1-camk2g1 ZDB-PUB-200403-52
- cby1: (cystic) li1Tg + MO1-cby1 + MO4-tp53 (AB/TL) ZDB-PUB-201120-5; (cystic) li1Tg + MO2-cby1 + MO4-tp53 (AB/TL) ZDB-PUB-201120-5
- cc2d1a: (cilium structure) WT + TALEN1-cc2d1a ZDB-PUB-201120-142
- cc2d2a: (dilated) cc2d2a<w38/w38>; li1Tg ZDB-PUB-151021-1; (cystic) cc2d2a<w38/w38> ZDB-PUB-110811-12
- ccdc28b: (cilium disorganized) WT + MO3-ccdc28b ZDB-PUB-121005-23
- ccdc40: (cilium decreased length) ccdc40<to237b/to237b> ZDB-PUB-070629-15; (cilium disoriented) ccdc40<to237b/to237b> ZDB-PUB-070629-15
- cd164: (dilated) AB + MO1-cd164 ZDB-PUB-120928-8
- cdc14aa: (motile cilium decreased length) AB + MO2-cdc14aa ZDB-PUB-121012-4
- cdc14b: (cilium decreased length) WT + MO1-cdc14b ZDB-PUB-110103-5; (cilium increased length) WT + MO3-cdc14b ZDB-PUB-110103-5; (cilium decreased amount) WT + MO3-cdc14b ZDB-PUB-110103-5; 4 more
- cdc42: (cilium disorganized) WT + MO1-cdc42 ZDB-PUB-130709-72
- cdh17: (deformed) WT + MO2-cdh17 ZDB-PUB-020618-7; (irregularly shaped) WT + MO1-cdh17 ZDB-PUB-020618-7; (deformed) WT + MO1-cdh17 ZDB-PUB-020618-7; 5 more
- cep120: (cilium disorganized) WT + MO1-cep120 ZDB-PUB-141102-1
- cep131: (cilium decreased length) WT + MO1-cep131 ZDB-PUB-090310-1
- cep20: (cilium decreased length) AB + MO1-cep20 ZDB-PUB-181127-82; (dilated) cep20<zf3083/zf3083> ZDB-PUB-181127-82; (anterior region increased width) AB + MO1-cep20 ZDB-PUB-181127-82; 1 more
- cep41: (axoneme morphology) WT + MO1-cep41 ZDB-PUB-120117-22; (axonemal microtubule increased amount) WT + MO1-cep41 ZDB-PUB-120117-22; (axonemal microtubule decreased size) WT + MO1-cep41 ZDB-PUB-120117-22
- cep70: (cilium decreased length) WT + MO1-cep70 ZDB-PUB-090310-1; (increased size) WT + MO1-cep70 ZDB-PUB-090310-1
- cetn4: (motile cilium decreased amount) WT + MO4-cetn4 ZDB-PUB-111207-3; (motile cilium decreased mobility) WT + MO4-cetn4 ZDB-PUB-111207-3; (disorganized) WT + MO3-cetn4 ZDB-PUB-111207-3; 8 more
- cfap20: (cystic) cfap20<ua5025/ua5025> (AB) ZDB-PUB-221105-1
- cfap298: (cilium disoriented) cfap298<tm304/tm304> ZDB-PUB-070629-15; (cilium decreased length) cfap298<tm304/tm304> ZDB-PUB-070629-15; (motile cilium lacks all parts of type pronephric duct outer dynein arm) cfap298<tj271/tj271> ZDB-PUB-160226-23; 5 more
- cfap70: (increased area) AB/TL + MO1-cfap70 ZDB-PUB-190517-5
- cldn7b: (decreased amount) cldn7b<ihb255Gt/+> (AB) ZDB-PUB-170824-4; (absent) cldn7b<ihb255Gt/ihb255Gt> (AB) ZDB-PUB-170824-4
- cobl: (motile cilium direction) EKW + MO1-cobl ZDB-PUB-101209-18; (motile cilium decreased length) EKW + MO1-cobl ZDB-PUB-101209-18
- daam1a: (undulate) WT + MO3-daam1a ZDB-PUB-110803-42; (branched) WT + MO3-daam1a ZDB-PUB-110803-42; (in contact with pronephric duct) WT + MO3-daam1a ZDB-PUB-110803-42
- dbl: (cystic) dbl<m468/m468> ZDB-PUB-070212-38; (distended) dbl<m468> (AB) ZDB-PUB-990105-3
- dcdc2b: (dilated) WT + MO1-dcdc2b ZDB-PUB-150106-3; (cystic) WT + MO1-dcdc2b ZDB-PUB-150106-3
- dnaaf1: (dilated) dnaaf1<hu255H/hu255H> (TL) ZDB-PUB-080414-5; (cilium disorganized) dnaaf1<hu255H/hu255H> (TL) ZDB-PUB-080414-5; (brush border irregular spatial pattern) dnaaf1<hu255H/hu255H> (TL) ZDB-PUB-080414-5; 1 more
- dnaaf11: (cilium disoriented) dnaaf11<tg238a/tg238a> ZDB-PUB-070629-15; (morphology) AB/TU + MO1-dnaaf11 ZDB-PUB-080616-15; (increased diameter) dnaaf11<hi3308Tg/hi3308Tg> (AB/TU) ZDB-PUB-080616-15; 1 more
- dnaaf19: (cilium immobile) dnaaf19<tn222a/tn222a> ZDB-PUB-120516-10; (outer dynein arm absent) dnaaf19<tn222a/tn222a> ZDB-PUB-120516-10; (inner dynein arm absent) dnaaf19<tn222a/tn222a> ZDB-PUB-120516-10; 1 more
- dnaaf4: (dilated) AB + MO1-dnaaf4 + MO2-dnaaf4 ZDB-PUB-130607-13
- dnaaf6: (motile cilium has fewer parts of type pronephric duct outer dynein arm) dnaaf6<hi1392Tg/hi1392Tg> ZDB-PUB-181115-16; (motile cilium has fewer parts of type pronephric duct inner dynein arm) dnaaf6<hi1392Tg/hi1392Tg> ZDB-PUB-181115-16; (dilated) dnaaf6<hi1392Tg/hi1392Tg> ZDB-PUB-181115-16
- dnmbp: (cilium disorganized) WT + MO2-dnmbp ZDB-PUB-160222-3
- dre-mir-129-2: (cilium decreased amount) WT + MO1-dre-mir-129-2 ZDB-PUB-120612-8; (cilium decreased length) WT + MO1-dre-mir-129-2 ZDB-PUB-120612-8
- dync2h1: (distended) WT + MO3-dync2h1 ZDB-PUB-131119-2; (collapsed) dync2h1<pd1086/pd1086> ZDB-PUB-131119-2; (motile cilium decreased length) WT + MO1-dync2h1 ZDB-PUB-090601-13; 2 more
- dync2i2 (dynein 2 intermediate chain 2): (motile cilium decreased amount) WT + MO1-dync2i2 ZDB-PUB-090601-13
- dync2li1: (motile cilium decreased amount) WT + MO1-dync2li1 ZDB-PUB-090601-13; (motile cilium decreased length) WT + MO1-dync2li1 ZDB-PUB-090601-13
- dynlt2b: (cilium decreased length) WT + MO1-dynlt2b + MO4-tp53 ZDB-PUB-170214-174
- dzip1: (motile cilium decreased amount) dzip1<ts294e/ts294e> ZDB-PUB-091221-24; (cilium decreased amount) AB + MO1-dzip1 + MO2-dzip1 ZDB-PUB-091101-9; (cilium decreased amount) dzip1<tm79a/tm79a> ZDB-PUB-091101-9
- dzip1l: (motile cilium decreased amount) dzip1l<sq37/sq37> ZDB-PUB-170523-4
- e2f5 (E2F transcription factor 5): (decreased distribution) e2f5<ouc2019/ouc2019> ZDB-PUB-200403-138
- elovl1b: (decreased distribution) WT + MO1-elovl1b ZDB-PUB-160415-3
- emx1: (increased distribution) WT + MO3-emx1 + MO4-emx1 ZDB-PUB-181224-8
- epoa: (decreased length) li1Tg + MO1-epoa ZDB-PUB-190828-5; (decreased length) li1Tg + CRISPR1-epoa ZDB-PUB-190828-5
- epob (erythropoietin b): (decreased length) li1Tg + MO1-epob ZDB-PUB-190828-5
- etfdh: (cilium malformed) etfdh<p6di/p6di> ZDB-PUB-091221-31; (cystic) etfdh<p6di/p6di> ZDB-PUB-091221-31
- etv5a: (decreased distribution) etv5a<sa16031/sa16031> ZDB-PUB-190406-9; (decreased distribution) etv5a<sa16031/+> ZDB-PUB-190406-9; (multi-ciliated epithelial cell decreased amount) etv5a<sa16031/+> ZDB-PUB-190406-9; 3 more
- ezh2: (decreased distribution) ezh2<ul2/ul2>; li1Tg ZDB-PUB-241003-9; (malformed) ezh2<ul2/ul2>; li1Tg ZDB-PUB-241003-9; (irregularly shaped) ezh2<ul2/ul2>; li1Tg ZDB-PUB-241003-9; 1 more
- ezrb (ezrin b): (ciliary basal body mislocalised) TU + MO2-ezrb ZDB-PUB-160713-11; (filamentous actin mislocalised) TU + MO2-ezrb ZDB-PUB-160713-11; (cilium assembly decreased occurrence) TU + MO2-ezrb ZDB-PUB-160713-11; 6 more
- foxj1a: (motile cilium decreased length) WT + MO2-foxj1a ZDB-PUB-141203-55; (cilium decreased amount) WT + MO2-foxj1a ZDB-PUB-081121-12
- fto: (cilium disorganized) AB/TL + MO1-fto ZDB-PUB-140415-24
- glis2b: (cystic) li1Tg + MO1-glis2b + MO4-tp53 ZDB-PUB-140415-18
- gmnc (geminin coiled-coil domain containing): (multi-ciliated epithelial cell absent) zf417Tg + MO1-gmnc ZDB-PUB-160119-4
- gpc4: (ciliated cell oriented towards pronephric duct anterior region) gpc4<m119/m119>; hsc5Tg ZDB-PUB-100330-5
- greb1l: (dilated) greb1l<sa1260/sa1260> ZDB-PUB-170726-13; (kinked) greb1l<sa1260/sa1260> ZDB-PUB-170726-13
- grk5l: (motile cilium increased length) WT + MO1-grk5l ZDB-PUB-130904-35
- hdgfl3: (malformed) li1Tg + MO1-hdgfl3 ZDB-PUB-180530-3
- ift122: (cilium disorganized) ift122<jj263/jj263> ZDB-PUB-160930-6; (cilium decreased length) ift122<jj263/jj263> ZDB-PUB-160930-6; (centrosome decreased amount) AB/TL + MO2-ift122 ZDB-PUB-100525-17; 1 more
- ift172: (anterior region lacks all parts of type multi-ciliated epithelial cell) ift172<uab11/uab11> (AB) ZDB-PUB-221220-6; (dilated) WT + MO2-ift172 ZDB-PUB-131119-25
- ift20: (cilium decreased amount) WT + MO1-ift20 ZDB-PUB-080331-1
- ift38: (cilium absent) cluap1<hi3959aTg/hi3959aTg> (AB/TU) ZDB-PUB-111129-9; (cilium deformed) cluap1<hi3959aTg/hi3959aTg> (AB/TU) ZDB-PUB-111129-9
- ift46: (cilium decreased amount) WT + MO2-ift46 ZDB-PUB-150301-13; (motile cilium decreased length) WT + MO2-ift46 ZDB-PUB-150301-13; (dilated) WT + MO2-ift46 ZDB-PUB-150301-13; 1 more
- ift54: (cilium morphology) traf3ip1<tp49d/tp49d> ZDB-PUB-080331-1; (cilium decreased amount) traf3ip1<tp49d/tp49d> ZDB-PUB-080331-1
- ift56: (increased size) AB + MO2-ift56 ZDB-PUB-120702-38; (increased size) AB + MO1-ift56 ZDB-PUB-120702-38; (cilium decreased length) TL + MO1-ift56 ZDB-PUB-140513-410
- ift70: (cilium decreased length) ift70<m477/m477> (AB/TU) ZDB-PUB-070907-22; (cystic) ift70<m477/m477> ZDB-PUB-101018-23; (microtubule disorganized) AB/TU + MO1-ift70 ZDB-PUB-070907-22
- ift74: (cilium disorganized) ift74<ouc2031/ouc2031> ZDB-PUB-210911-10; (cilium spatial pattern) ift74<ouc2031/ouc2031> ZDB-PUB-210911-10; (cilium decreased distribution) ift74<ouc2031/ouc2031> ZDB-PUB-210911-10; 3 more
- ift80: (dilated) WT + MO1-ift80 ZDB-PUB-131119-25; (cilium decreased length) AB + MO1-ift80 ZDB-PUB-100309-25; (cilium decreased amount) AB + MO1-ift80 ZDB-PUB-100309-25
- ift81: (increased diameter) ift81<hi409Tg/hi409Tg> ZDB-PUB-040719-10
- ift88: (anterior region lacks all parts of type multi-ciliated epithelial cell) ift88<tz288/tz288> ZDB-PUB-221220-6; (mitotic spindle direction) WT + MO1-ift88 ZDB-PUB-110429-11
- igf2b: (medial side fused with pronephric duct medial side) AB/TU + MO1-igf2b + MO2-igf2b ZDB-PUB-090518-24
- inpp5b: (cilium decreased length) WT + MO2-inpp5b ZDB-PUB-130710-85; (cilium morphology) WT + MO2-inpp5b ZDB-PUB-130710-85
- inpp5e: (apical plasma membrane absent) TU + MO1-inpp5e ZDB-PUB-160713-11; (1-phosphatidyl-1D-myo-inositol 3,4,5-trisphosphate mislocalised) TU + MO1-inpp5e ZDB-PUB-160713-11; (ciliary basal body-plasma membrane docking decreased process quality) TU + MO1-inpp5e ZDB-PUB-160713-11; 14 more
- ippk: (cilium decreased functionality) WT + MO1-ippk ZDB-PUB-071210-31; (cilium decreased length) WT + MO1-ippk ZDB-PUB-071210-31
- iqce: (cilium disoriented) AB + MO1-iqce ZDB-PUB-190925-14; (cilium decreased length) AB + MO1-iqce ZDB-PUB-190925-14
- irx3b: (proximal region increased length) TU + MO1-irx3b + MO2-irx3b ZDB-PUB-110719-34
- jazf1b: (cilium decreased length) WT + MO1-jazf1b ZDB-PUB-100910-34
- kcnj10a: (dilated) WT + MO2-kcnj10a ZDB-PUB-160930-12; (dilated) TL + MO1-kcnj10a ZDB-PUB-130402-14
- kif3a: (cilium absent) kif3a<sa1617/sa1617> ZDB-PUB-160519-37
- kif3b (kinesin family member 3B): (cilium absent) kif3b<jj203/jj203> ZDB-PUB-120207-18; (cilium absent) kif3b<jj203/jj203> ZDB-PUB-170901-13
- kirrel1b (kirre like nephrin family adhesion molecule 1b): (increased diameter) WT + MO1-kirrel1b ZDB-PUB-100322-2
- kirrel2: (increased diameter) WT + MO3-kirrel3l ZDB-PUB-100322-2
- lect2.1: (cilium decreased length) AB + MO1-lect2.1 ZDB-PUB-140821-3
- llgl2: (motile cilium disorganized) AB/TU + MO1-llgl2 ZDB-PUB-130403-12; (motile cilium decreased length) AB/TU + MO1-llgl2 ZDB-PUB-130403-12
- lpar2b: (absent) AB + MO2-lpar2b ZDB-PUB-180227-6
- lrp2a: (endosome absent) lrp2a<p5bnc/p5bnc> ZDB-PUB-110503-4; (recycling endosome membrane absent) lrp2a<p5bnc/p5bnc> ZDB-PUB-110503-4; (recycling endosome membrane absent) lrp2a<mw1/mw1> ZDB-PUB-110503-4; 1 more
- lrp4: (decreased amount) AB + MO1-lrp4 ZDB-PUB-181018-5
- lrrk2: (apicolateral plasma membrane mislocalised) AB + MO3-lrrk2 ZDB-PUB-160608-2; (kidney epithelium development process quality) AB + MO3-lrrk2 ZDB-PUB-160608-2
- magi3b: (cilium decreased length) AB + MO1-magi3b ZDB-PUB-140821-3
- manba: (decreased distribution) p152Tg + MO1-manba ZDB-PUB-170603-1; (decreased amount) p152Tg + MO1-manba ZDB-PUB-170603-1
- mcm2: (increased diameter) WT + MO3-mcm2 ZDB-PUB-181018-8; (motile cilium disorganized) WT + MO3-mcm2 ZDB-PUB-181018-8; (motile cilium decreased length) WT + MO3-mcm2 ZDB-PUB-181018-8
- mecom: (decreased distribution) WT + MO3-mecom ZDB-PUB-181224-8
- mib1: (increased distribution) mib1<ta52b/ta52b> ZDB-PUB-200403-138; (increased size) mib1<ta52b/ta52b> ZDB-PUB-970210-17
- mid1ip1b: (nephric duct formation decreased occurrence) WT + MO1-mid1ip1b ZDB-PUB-180904-2
- myo1ca: (physical object quality) WT + MO2-myo1ca ZDB-PUB-130708-12; (physical object quality) WT + MO1-myo1ca ZDB-PUB-130708-12
- myo1cb: (physical object quality) WT + MO2-myo1cb ZDB-PUB-130708-12; (physical object quality) WT + MO1-myo1cb ZDB-PUB-130708-12
- nek8: (cell detached from pronephros pronephric glomerular basement membrane) TL + MO1-nek8 ZDB-PUB-021112-4; (cell detached from pronephros pronephric glomerular basement membrane) TL + MO2-nek8 ZDB-PUB-021112-4
- nphp1: (decreased length) zf106Tg + MO1-nphp1 + MO4-tp53 ZDB-PUB-110602-26
- nphp4: (decreased length) zf106Tg + MO3-nphp4 + MO4-tp53 ZDB-PUB-110602-26; (dilated) WT + MO3-nphp4 + MO4-tp53 ZDB-PUB-110602-26; (cilium curved) WT + MO3-nphp4 + MO4-tp53 ZDB-PUB-110602-26; 7 more
- nudc: (cilium disorganized) AB + MO1-nudc ZDB-PUB-151226-2; (dilated) AB + MO1-nudc ZDB-PUB-151226-2; (anterior region dilated) AB + MO1-nudc ZDB-PUB-151226-2; 3 more
- ocrl: (endocytic vesicle decreased amount) ocrl<umc5Tg/umc5Tg> ZDB-PUB-150404-4; (cilium decreased length) AB + MO1-ocrl ZDB-PUB-150404-4; (cilium decreased amount) AB + MO1-ocrl ZDB-PUB-150404-4; 6 more
- odad3: (dilated) WT + MO2-odad3 ZDB-PUB-131024-15
- odad4: (motile cilium disorganized) WT + MO1-odad4 ZDB-PUB-150411-2
- oscp1a: (cilium decreased length) AB/TL + MO1-oscp1a ZDB-PUB-190517-5; (cilium disorganized) AB/TL + MO1-oscp1a ZDB-PUB-190517-5
- osr1: (anterior region absent) AB/TU + MO2-osr1 ZDB-PUB-140513-160
- pap: (distended) pap<m629> (AB) ZDB-PUB-990105-3
- pard6gb: (dilated) WT + MO2-pard6gb + MO4-tp53 ZDB-PUB-110602-26; (decreased length) zf106Tg + MO2-pard6gb + MO4-tp53 ZDB-PUB-110602-26; (cilium disoriented) WT + MO2-pard6gb + MO4-tp53 ZDB-PUB-110602-26
- pax2a: (absent) pax2a<tu29a/tu29a> ZDB-PUB-970210-15; (absent) pax2a<tb21/tb21> ZDB-PUB-970210-15; (lacks all parts of type epithelial cell brush border) pax2a<tu29a/tu29a> ZDB-PUB-000505-17; 7 more
- pex13: (peroxisome decreased amount) AB + MO2-pex13 ZDB-PUB-100621-36
- pkd1a: (cystic) pkd1a<zf1067/zf1067> ZDB-PUB-161224-10; (regulation of autophagy process quality) pkd1a<zf1067/zf1067> ZDB-PUB-161224-10
- pkd2: (increased size) WT + MO5-pkd2 ZDB-PUB-060906-19; (cystic) TU + MO3-pkd2 ZDB-PUB-180313-8; (increased size) WT + MO8-pkd2 ZDB-PUB-060906-19; 10 more
- poc1b: (cilium disorganized) WT + MO2-poc1b ZDB-PUB-091221-11; (cilium disorganized) WT + MO1-poc1b ZDB-PUB-091221-11
- pou5f3 (POU domain, class 5, transcription factor 3): (morphology) pou5f3<hi349Tg/hi349Tg> ZDB-PUB-060616-57
- ppargc1a: (decreased distribution) ppargc1a<sa13186/sa13186> ZDB-PUB-181127-81; (increased distribution) ppargc1a<sa13186/sa13186> ZDB-PUB-181127-81
- prl: (vH ionocyte decreased amount) prl<ihb182/ihb182> ZDB-PUB-160105-3; (vH ionocyte decreased amount) prl<ihb183/ihb183> ZDB-PUB-160105-3
- ptgs1: (multi-ciliated epithelial cell decreased amount) TU + MO1-ptgs1 ZDB-PUB-190406-9; (decreased distribution) TU + MO1-ptgs1 ZDB-PUB-190406-9; (multi-ciliated epithelial cell has fewer parts of type multi-ciliated epithelial cell cilium) TU + MO1-ptgs1 ZDB-PUB-190406-9
- ptgs2a: (multi-ciliated epithelial cell decreased amount) TU + MO1-ptgs2a ZDB-PUB-190406-9; (decreased distribution) TU + MO1-ptgs2a ZDB-PUB-190406-9; (multi-ciliated epithelial cell has fewer parts of type multi-ciliated epithelial cell cilium) TU + MO1-ptgs2a ZDB-PUB-190406-9
- rab36: (increased area) AB/TL + MO1-rab36 ZDB-PUB-190517-5
- ran: (dilated) ran<tju4/tju4> (TU) ZDB-PUB-190110-6
- rp2 (RP2 activator of ARL3 GTPase): (cystic) WT + MO1-rp2 ZDB-PUB-100826-13
- rsph9: (axoneme structure) rsph9<uw208/uw208> ZDB-PUB-161001-5; (axoneme structure) WT + MO3-rsph9 ZDB-PUB-161001-5
- ruvbl2: (motile cilium has fewer parts of type pronephric duct outer dynein arm) ruvbl2<hi2394Tg/hi2394Tg> ZDB-PUB-130726-12; (motile cilium has fewer parts of type pronephric duct inner dynein arm) ruvbl2<hi2394Tg/hi2394Tg> ZDB-PUB-130726-12; (increased diameter) ruvbl2<hi2394Tg/hi2394Tg> ZDB-PUB-130726-12
- sav1: (cilium decreased amount) WT + MO1-sav1 ZDB-PUB-141105-4; (cilium decreased length) WT + MO1-sav1 ZDB-PUB-141105-4
- scrib: (dilated) scrib<zf2209/zf2209> ZDB-PUB-180313-8; (cytoplasm decreased amount) scrib<zf2209/zf2209> ZDB-PUB-180313-8; (apical region decreased amount) scrib<zf2209/zf2209> ZDB-PUB-180313-8; 2 more
- sec13: (decreased thickness) sec13<sq198/sq198> (AB) ZDB-PUB-120529-7
- septin6: (dilated) WT + MO1-septin6 ZDB-PUB-140402-8; (has fewer parts of type pronephric duct cilium) WT + MO1-septin6 ZDB-PUB-140402-8; (dilated) WT + MO2-septin6 ZDB-PUB-140402-8; 1 more
- shy: (motile cilium immobile) shy<tf214a/tf214a> ZDB-PUB-070629-15; (cilium decreased length) shy<tf214a/tf214a> ZDB-PUB-070629-15; (cilium disoriented) shy<tf214a/tf214a> ZDB-PUB-070629-15
- si:ch211-185a18.2: (motile cilium absent) si:ch211-185a18.2<i264/+>; si:ch211-185a18.2<i265>; si:ch211-185a18.2<i262/+> ZDB-PUB-111114-3
- si:ch211-71m22.1 (si:ch211-71m22.1): (cilium decreased length) AB + MO1-si:ch211-71m22.1 ZDB-PUB-140821-3
- si:dkey-165a24.9: (cilium decreased length) AB + MO1-si:dkey-165a24.9 ZDB-PUB-140821-3
- si:dkey-224e22.2: (cilium decreased length) AB + MO1-si:dkey-224e22.2 ZDB-PUB-140821-3
- si:dkey-26i13.8: (cilium decreased length) AB + MO1-si:dkey-26i13.8 ZDB-PUB-140821-3
- sim1a: (increased distribution) TU + MO2-sim1a ZDB-PUB-181127-81
- slc12a3: (epithelium morphology) ki2Tg + MO1-slc12a3 ZDB-PUB-141118-4
- slc41a1: (dilated) WT + MO1-slc41a1 ZDB-PUB-130610-43
- slc7a9: (proximal region straight) zf3664Tg + MO1-slc7a9 ZDB-PUB-210803-12; (proximal region decreased size) zf3664Tg + MO1-slc7a9 ZDB-PUB-210803-12
- smad5: (decreased length) smad5<dty40/dty40> (TU) ZDB-PUB-970210-7
- sox32 (SRY-box transcription factor 32): (mislocalised laterally) sox32<ta56/ta56> ZDB-PUB-991102-11; (absent) sox32<ta56/ta56> ZDB-PUB-991102-11
- spint2: (decreased amount) spint2<fr49/fr49> (TL) ZDB-PUB-210409-12
- srgap3: (increased area) AB/TL + MO1-srgap3 ZDB-PUB-190517-5
- stx16: (dilated) zf106Tg + MO2-stx16 + MO4-tp53 ZDB-PUB-130604-15; (structure) zf106Tg + MO2-stx16 + MO4-tp53 ZDB-PUB-130604-15; (structure) zf106Tg + MO1-stx16 + MO4-tp53 ZDB-PUB-130604-15
- tbx16: (proximal region decreased length) TU + MO4-tbx16 ZDB-PUB-110719-34; (distal region increased length) TU + MO4-tbx16 ZDB-PUB-110719-34
- tbx2a: (decreased distribution) WT + MO1-tbx2a ZDB-PUB-181224-8
- tbx2b: (decreased distribution) WT + MO1-tbx2b ZDB-PUB-181224-8
- thraa: (proximal region absent) AB + MO4-thraa ZDB-PUB-160124-1; (decreased amount) AB + MO4-thraa ZDB-PUB-160124-1
- tmem67: (cilium decreased functionality) WT + MO3-tmem67 ZDB-PUB-130222-10
- togaram1: (cilium decreased amount) togaram1<zh510/zh510> ZDB-PUB-200527-4; (cilium decreased length) togaram1<zh508/zh508> ZDB-PUB-200527-4; (cilium decreased length) togaram1<zh509/zh509> ZDB-PUB-200527-4; 6 more
- trim32: (cystic) li1Tg + MO1-trim32 + MO4-tp53 ZDB-PUB-140415-18
- trpm7: (obstructed) trpm7<b508/b508> ZDB-PUB-101011-25
- tsc1a: (increased diameter) WT + MO1-tsc1a ZDB-PUB-081121-7; (cilium increased length) WT + MO1-tsc1a ZDB-PUB-081121-7
- ttc36 (tetratricopeptide repeat domain 36): (motile cilium disorganized) WT + MO1-ttc36 ZDB-PUB-150411-2
- ttc39c: (motile cilium disorganized) WT + MO1-ttc39c ZDB-PUB-150411-2
- ttc4: (motile cilium disorganized) WT + MO1-ttc4 ZDB-PUB-150411-2
- ttc9c: (motile cilium disorganized) WT + MO1-ttc9c ZDB-PUB-150411-2
- ttll6: (axonemal microtubule decreased size) WT + MO2-ttll6 ZDB-PUB-120117-22; (axoneme morphology) WT + MO2-ttll6 ZDB-PUB-120117-22; (axonemal microtubule increased amount) WT + MO2-ttll6 ZDB-PUB-120117-22
- upk3b: (epithelial cell lacks parts or has fewer parts of type epithelial cell microvillus) WT + MO1-upk3b ZDB-PUB-120807-17; (cilium shortened) WT + MO1-upk3b ZDB-PUB-120807-17; (cilium kinked) WT + MO1-upk3b ZDB-PUB-120807-17
- vangl2: (cilium disorganized) WT + MO1-vangl2 ZDB-PUB-130222-10; (cilium decreased functionality) WT + MO1-vangl2 ZDB-PUB-130222-10; (ciliated cell oriented towards pronephric duct anterior region) vangl2<tk50f/tk50f>; hsc5Tg ZDB-PUB-100330-5; 1 more
- vhl: (cystic) li1Tg + MO2-vhl ZDB-PUB-150722-7; (curved) li1Tg + MO2-vhl ZDB-PUB-150722-7
- wdr11 (WD repeat domain 11): (cilium assembly disrupted) AB/TL + MO1-wdr11 ZDB-PUB-171222-2
- wnt5a (wingless-type MMTV integration site family, member 5a): (cystic) li1Tg + MO3-wnt5a ZDB-PUB-141210-11; (dilated) li1Tg + MO2-wnt5a ZDB-PUB-141210-11; (cystic) li1Tg + MO2-wnt5a ZDB-PUB-141210-11
- wwtr1 (WW domain containing transcription regulator 1): (single ciliated epithelial cell decreased amount) sqet11Et + MO1-wwtr1 + MO4-tp53 ZDB-PUB-150808-10; (malformed) sqet11Et + MO1-wwtr1 + MO4-tp53 ZDB-PUB-150808-10
- yap1: (cilium decreased length) WT + MO2-yap1 ZDB-PUB-150711-6; (single ciliated epithelial cell decreased amount) WT + MO2-yap1 ZDB-PUB-150711-6; (establishment or maintenance of cell polarity decreased process quality) WT + MO2-yap1 ZDB-PUB-150711-6; 4 more

Further genes annotated to more specific terms (39):
dstyk mir34b dis3l2 bbs1 crkl bbs10 e2f4 pheta1 bbs2 efhc2 sos2 ppp1r1b psmd12 akr1a1b invs acp1 gata3 pacsin2 prkci ptger2a kdm4c bbs9 snap29 tfap2a ctns
bmp4 ptger4a gldc cyp26a1 bbs7 cdx4 six2b tp53 aifm3 fxn ret irx2a pls3 smo
